Organism: Gallus gallus
Source: Gene Ontology annotations
Aspect: biological process
Evidence codes: IBA biological aspect of ancestor; IEA electronic annotation; ISS sequence or structural similarity

Genes annotated directly (5):
- PKP2 (plakophilin 2): involved in, IBA; IEA
- KRT14 (keratin 14): involved in, ISS
- NEFH (neurofilament heavy polypeptide): involved in, IBA
- PKP1 (plakophilin 1): involved in, IEA
- LOC121109863 (microtubule-actin cross-linking factor 1-like): involved in, IBA

Further genes annotated to more specific terms (2):
NEFL, NEFM

GO term: intermediate filament bundle assembly
The formation of the bundles of intermediate filaments. Intermediate filament-associated proteins (IFAPs) cross-link intermediate filaments with one another, forming a bundle or a network, and with other cell structures, including the plasma membrane. The organization of intermediate filaments and their supportive function in various cells types depends in large part on their linkage to other cell structures via IFAPs.
Identifier: GO:0045110
Parent terms: is a cellular component assembly; is a intermediate filament organization
Child terms with annotated genes: neurofilament bundle assembly (3)
